Organism: Rattus norvegicus
Source: Alliance of Genome Resources disease annotations
Evidence codes: IEA electronic annotation

Associated genes (5):
- Ccr5 (C-C motif chemokine receptor 5): marker via orthology, IEA based on CCR5 (Hsa)
- Foxp3 (forkhead box P3): marker via orthology, IEA based on FOXP3 (Hsa)
- Kir3dl1 (killer cell immunoglobulin like receptor, three Ig domains and long cytoplasmic tail 1): implicated via orthology, IEA based on KIR3DS1 (Hsa)
- Nefl (neurofilament light chain): marker via orthology, IEA based on NEFL (Hsa)
- Trem2 (triggering receptor expressed on myeloid cells 2): marker via orthology, IEA based on TREM2 (Hsa)

Disease: syphilis
A primary bacterial infectious disease that is a sexually transmitted systemic disease, has material basis in Treponema pallidum subsp pallidum, which is transmitted by sexual contact, transmitted by blood product transfusion, transmitted by congenital method from mother to fetus or transmitted by contact with infectious lesions. If left untreated, produces chancres, rashes, and systemic lesions in a clinical course with three stages continued over many years.
Identifier: DOID:4166
Synonyms: chancre; chancres; great pox; syphilitic chancre
Parent terms: is a primary bacterial infectious disease; is a Treponemal Infections; is a Bacterial Sexually Transmitted Diseases
